Organism: Mus musculus
Source: Alliance of Genome Resources disease annotations
Evidence codes: IEA electronic annotation; TAS traceable author statement

Associated genes (1):
- Nefl (neurofilament, light polypeptide): implicated, TAS (Nefl<tm2.1Liem>) PMID:25552649 | implicated via orthology, IEA based on NEFL (Hsa)

Disease: Charcot-Marie-Tooth disease type 2E
A Charcot-Marie-Tooth disease type 2 that has material basis in heterozygous mutation in the light polypeptide neurofilament protein gene (NEFL) on chromosome 8p21.
Identifier: DOID:0110165
Synonyms: autosomal dominant Charcot-Marie-Tooth disease type 2E; Charcot-Marie-Tooth disease, axonal, Type 2E; Charcot-Marie-Tooth neuropathy type 2E; CMT 2E; CMT2E
Parent terms: is a Charcot-Marie-Tooth disease type 2; is a autosomal dominant disease
